# Eats wholemeal or wholegrain bread 1448 3

Organism: Homo sapiens
Source: Enrichr library UK Biobank GWAS v1
Set type: genes mapped to variants associated with a trait
Resource: https://www.ukbiobank.ac.uk/tag/gwas/

Genes (17):
NPC1, ADD1, CELF4, RBFOX1, POU3F2, FKBPL, CAMKMT, TANK, LTA, MAD1L1, FTO, PC, THSD7B, FANCL, LST1, NEGR1, CELF2
